Organism: Homo sapiens
Source: CellMarker 2.0
Tissue: Adipose tissue
Condition: normal

Marker genes (1):
- CD34 (CD34 molecule): experiment (PMID 22507457)

Cell type: Endothelial progenitor cell, Adipose tissue
Cell Ontology: CL:0002619
Papers: Pre-culturing human adipose tissue mesenchymal stem cells under hypoxia increases their adipogenic and osteogenic differentiation potentials. Cell proliferation 2012 (PMID 22507457)
